Organism: Homo sapiens
Source: CellMarker 2.0
Tissue: Undefined
Condition: normal

Marker genes (3):
- CD33 (CD33 molecule): experiment (PMID 32614947)
- CD44 (CD44 molecule (IN blood group)): experiment (PMID 32614947)
- ITGB2 (integrin subunit beta 2): experiment (PMID 32614947)

Cell type: Naive progenitor cell, Undefined
Papers: Single-cell analyses and machine learning define hematopoietic progenitor and HSC-like cells derived from human PSCs. Blood 2020 (PMID 32614947)
